Organism: Mus musculus
Source: Alliance of Genome Resources disease annotations
Evidence codes: IEA electronic annotation; TAS traceable author statement

Associated genes (49):
- Abcb1b (ATP-binding cassette, sub-family B member 1B): marker via orthology, IEA based on ABCB1 (Hsa)
- Kit (Kit proto-oncogene receptor tyrosine kinase): marker via orthology, IEA based on KIT (Hsa)
- Jup (junction plakoglobin): marker via orthology, IEA based on JUP (Hsa)
- Trp73 (transformation related protein 73): implicated via orthology, IEA based on TP73 (Hsa)
- Bmp7 (bone morphogenetic protein 7): marker via orthology, IEA based on Bmp7 (Rno)
- Dicer1 (dicer 1, ribonuclease type III): implicated via orthology, IEA based on DICER1 (Hsa)
- Vegfc (vascular endothelial growth factor C): marker via orthology, IEA based on VEGFC (Hsa)
- Pou6f2 (POU domain, class 6, transcription factor 2): implicated via orthology, IEA based on POU6F2 (Hsa)
- Cdk4 (cyclin dependent kinase 4): marker via orthology, IEA based on CDK4 (Hsa)
- Cd44 (CD44 antigen): marker via orthology, IEA based on CD44 (Hsa)
- H19 (H19, imprinted maternally expressed transcript): implicated via orthology, IEA based on H19 (Hsa)
- Timp4 (tissue inhibitor of metalloproteinase 4): implicated via orthology, IEA based on TIMP4 (Hsa)
- Stat3 (signal transducer and activator of transcription 3): marker via orthology, IEA based on STAT3 (Hsa)
- Wt1 (WT1 transcription factor): implicated via orthology, IEA based on WT1 (Hsa)
- Pak1 (p21 (RAC1) activated kinase 1): marker via orthology, IEA based on PAK1 (Hsa)
- Pcna (proliferating cell nuclear antigen): marker via orthology, IEA based on PCNA (Hsa)
- Kdm4d (lysine (K)-specific demethylase 4D): marker via orthology, IEA based on KDM4D (Hsa)
- Bcl2l1 (BCL2-like 1): marker via orthology, IEA based on BCL2L1 (Hsa)
- Tert (telomerase reverse transcriptase): marker via orthology, IEA based on TERT (Hsa)
- Flt1 (FMS-like tyrosine kinase 1): marker via orthology, IEA based on FLT1 (Hsa)
- Gpc3 (glypican 3): implicated via orthology, IEA based on GPC3 (Hsa)
- Ptgs2 (prostaglandin-endoperoxide synthase 2): marker via orthology, IEA based on PTGS2 (Hsa)
- Rest (RE1-silencing transcription factor): implicated via orthology, IEA based on REST (Hsa)
- Top2a (topoisomerase (DNA) II alpha): marker via orthology, IEA based on TOP2A (Hsa)
- Cdkn2a (cyclin dependent kinase inhibitor 2A): marker via orthology, IEA based on CDKN2A (Hsa)
- Fzd7 (frizzled class receptor 7): marker via orthology, IEA based on FZD7 (Hsa)
- Erbb2 (erb-b2 receptor tyrosine kinase 2): marker via orthology, IEA based on ERBB2 (Hsa)
- Cdkn2b (cyclin dependent kinase inhibitor 2B): marker via orthology, IEA based on CDKN2A (Hsa)
- Igf2r (insulin-like growth factor 2 receptor): implicated via orthology, IEA based on IGF2R (Hsa)
- Lin28a (lin-28 homolog A): implicated, TAS (Tg(EIF1AX-Lin28a)#Gqda) PMID:24732380
- Slc2a1 (solute carrier family 2 (facilitated glucose transporter), member 1): marker via orthology, IEA based on SLC2A1 (Hsa)
- Apoc3 (apolipoprotein C-III): marker via orthology, IEA based on APOC3 (Hsa)
- Igf1r (insulin-like growth factor I receptor): implicated via orthology, IEA based on IGF1R (Hsa)
- Brca2 (breast cancer 2, early onset): implicated via orthology, IEA based on BRCA2 (Hsa)
- Wif1 (Wnt inhibitory factor 1): marker via orthology, IEA based on WIF1 (Hsa)
- Mthfr (methylenetetrahydrofolate reductase): implicated via orthology, IEA based on MTHFR (Hsa)
- Vhl (von Hippel-Lindau tumor suppressor): marker via orthology, IEA based on Vhl (Rno)
- Dis3l2 (DIS3 like 3'-5' exoribonuclease 2): implicated via orthology, IEA based on DIS3L2 (Hsa)
- Hif1a (hypoxia inducible factor 1, alpha subunit): marker via orthology, IEA based on HIF1A (Hsa)
- Cxcr2 (C-X-C motif chemokine receptor 2): marker via orthology, IEA based on CXCR2 (Hsa)
- Pax2 (paired box 2): marker via orthology, IEA based on PAX2 (Hsa), Pax2 (Rno)
- Myc (Myc proto-oncogene, bHLH transcription factor): marker via orthology, IEA based on MYC (Hsa)
- Six1 (sine oculis-related homeobox 1): implicated via orthology, IEA based on SIX1 (Hsa)
- Ccnd2 (cyclin D2): marker via orthology, IEA based on CCND2 (Hsa)
- Abcb1a (ATP-binding cassette, sub-family B member 1A): marker via orthology, IEA based on ABCB1 (Hsa)
- Serpinf1 (serine (or cysteine) peptidase inhibitor, clade F, member 1): marker via orthology, IEA based on SERPINF1 (Hsa)
- Stat1 (signal transducer and activator of transcription 1): marker via orthology, IEA based on STAT1 (Hsa)
- Ctnnb1 (catenin beta 1): implicated via orthology, IEA based on CTNNB1 (Hsa)
- Cdkn1b (cyclin dependent kinase inhibitor 1B): marker via orthology, IEA based on CDKN1B (Hsa)

Further genes annotated to more specific terms (8):
- Bmi1 (Bmi1 proto-oncogene, polycomb ring finger)
- Ezh2 (enhancer of zeste 2 polycomb repressive complex 2 subunit)
- Sall1 (spalt like transcription factor 1)
- Six2 (sine oculis-related homeobox 2)
- Suz12 (SUZ12 polycomb repressive complex 2 subunit)
- Tek (TEK receptor tyrosine kinase)
- Trim28 (tripartite motif-containing 28)
- Vegfa (vascular endothelial growth factor A)

Disease: nephroblastoma
A kidney cancer that affects the kidneys and typically occuring in children.
Identifier: DOID:2154
Synonyms: bilateral Wilms tumor; childhood renal Wilms' cancer; nephroblastomas; renal Wilms tumor; Wilm's tumor; Wilms tumor
Parent terms: is a kidney cancer; is a Complex and Mixed Neoplasms; is a Hereditary Neoplastic Syndromes
Child terms with annotated genes: Perlman syndrome (1); Denys-Drash syndrome (1); renal Wilms' tumor (10); hereditary Wilms' tumor (1)
